Organism: Homo sapiens
Source: GenCC gene-disease validity submissions

Genes (1):
- SMO (smoothened, frizzled class receptor): strong (autosomal dominant, PanelApp Australia) PMID:27236920 PMID:32413283; definitive (autosomal dominant, G2P)

Disease: Curry-Jones syndrome
Identifier: MONDO:0011134
